Gene list: PMC6477175 F1
Species: Homo sapiens
Database: Enrichr library PFOCR Pathways 2023
Study: PMC6477175
Set type: genes read from a pathway figure of a published paper
Resource: https://pfocr.wikipathways.org/

Genes (11):
- APP (amyloid beta precursor protein)
- IDE (insulin degrading enzyme)
- SNCA (synuclein alpha)
- APOE (apolipoprotein E)
- BAD (BCL2 associated agonist of cell death)
- FES (FES proto-oncogene, tyrosine kinase)
- FADD (Fas associated via death domain)
- BID (BH3 interacting domain death agonist)
- LPL (lipoprotein lipase)
- LBP (lipopolysaccharide binding protein)
- CASP3 (caspase 3)
